Set: Thoracic thymus_CT1_conventional dendritic cell 2
Species: Homo sapiens
Database: Harmonizome dataset HuBMAP ASCT+B Annotations
Link: http://purl.obolibrary.org/obo/CL_0002460
Set type: cell type
Association: gene-cell type associations from curated genetic association studies
Measurement: association by various assays and literature curation

Genes (14):
ALDH2, CD1C, CD4, CD83, CLEC10A, CTSH, GSN, HLA-DQA1, HLA-DQB1, JAML, LGALS2, MNDA, THBD, XCR1
